Organism: Mus musculus
Source: Gene Ontology annotations
Aspect: molecular function
Evidence codes: IEA electronic annotation; IMP mutant phenotype

Genes annotated directly (1):
- Plekha8 (pleckstrin homology domain containing A8): enables, IMP PMID:23913272; IEA

Further genes annotated to more specific terms (12):
Cert1, Cptp, Gltp, Gltpd2, Mttp, Pheta1, Pheta2, Pitpnb, Plekha3, Plekhj1, Pltp, Tmem63b

GO term: sphingolipid transfer activity
Removes a sphingolipid from a membrane or a monolayer lipid particle, transports it through the aqueous phase while protected in a hydrophobic pocket, and brings it to an acceptor membrane or lipid particle.
Identifier: GO:0120016
Parent terms: is a lipid transfer activity
Child terms with annotated genes: ceramide transfer activity (11); sphingomyelin transfer activity (3)
